# tRNA processing

Organism: Gallus gallus
Source: Gene Ontology annotations
Aspect: biological process
Evidence codes: IBA biological aspect of ancestor; IEA electronic annotation; ISS sequence or structural similarity

The process in which a pre-tRNA molecule is converted to a mature tRNA, ready for addition of an aminoacyl group.

Genes annotated directly (5):
- ADAT1 (adenosine deaminase, tRNA specific 1): involved in, ISS; IBA
- SSB (Sjogren syndrome antigen B): involved in, IBA; IEA
- TRDMT1 (tRNA aspartic acid methyltransferase 1): involved in, IBA
- TRMT1L (tRNA methyltransferase 1 like): involved in, IEA; IBA
- TSEN2 (tRNA splicing endonuclease subunit 2): involved in, IBA

Genes annotated directly: involved in, IEA (20):
- DUS1L (dihydrouridine synthase 1 like)
- DUS2 (dihydrouridine synthase 2)
- DUS3L (dihydrouridine synthase 3 like)
- DUS4L (dihydrouridine synthase 4 like)
- ELAC2 (elaC ribonuclease Z 2)
- FARS2 (phenylalanyl-tRNA synthetase 2, mitochondrial)
- MTO1 (mitochondrial tRNA translation optimization 1)
- POP4 (POP4 homolog, ribonuclease P/MRP subunit)
- POP5 (POP5 homolog, ribonuclease P/MRP subunit)
- PRORP (protein only RNase P catalytic subunit)
- RNaseP_nuc
- RPP30 (ribonuclease P/MRP subunit p30)
- THG1L (tRNA-histidine guanylyltransferase 1 like)
- TRIT1 (tRNA isopentenyltransferase 1)
- TRMT10C (tRNA methyltransferase 10C, mitochondrial RNase P subunit)
- TRMT11 (tRNA methyltransferase 11 homolog)
- TRMT13 (tRNA methyltransferase 13 homolog)
- TRMU (tRNA 5-methylaminomethyl-2-thiouridylate methyltransferase)
- TYW1 (tRNA-yW synthesizing protein 1 homolog)
- ZBTB8OS (zinc finger and BTB domain containing 8 opposite strand)

Complexes and other annotated entities (3):
- long non-coding RNA NONGGAT008824.2: involved in, IEA
- lncRNA (ENSGALG00010014529.1): involved in, IEA
- non-coding RNA: involved in, IEA

Further genes annotated to more specific terms (79):
A0A8V0ZRA9, ADAT2, ALKBH1, ALKBH8, BCDIN3D, C2orf49, CDK5RAP1, CDKAL1, CLP1, CTU2, DALRD3, DDX1, DTWD1, DTWD2, ELP2, ELP3, ELP4, ELP6, FTSJ1, GTDC1, GTPBP3, IKBKAP, LOC112532301, LOC416924, METTL2B,
METTL6, MOCS3, MPST, MTFMT, NAT10, NSUN2, NSUN3, OSGEPL1, POP1, PTCD1, PUS1, PUS10, PUS3, PUS7, PUSL1, PYROXD1, QNG1, QTRT2, RCJMB04_12m8, RPP25, RPP25L, RPP38, RPUSD1, RPUSD2, RPUSD4,
RTCB, RTRAF, SARS1, SEPSECS, SLC35F2, TARBP1, THADA, THUMPD1, THUMPD2, THUMPD3, TRMT10A, TRMT10B, TRMT12, TRMT44, TRMT5, TRMT6, TRMT61A, TRMT61B, TRMT9B, TRNT1, TRPT1, TRUB2, TSEN15, TSEN54, TYW3,
TYW5, URM1, WDR4, YRDC

Identifier: GO:0008033
Synonyms: tRNA maturation
Parent terms: is a RNA processing; is a tRNA metabolic process
Child terms with annotated genes: tRNA splicing, via endonucleolytic cleavage and ligation (12); tRNA modification (76); tRNA 3'-end processing (5); mitochondrial tRNA processing (13); tRNA 5'-end processing (10)
